Organism: Homo sapiens
Source: GeneSigDB
Tissue: Kidney
Study organism: Human
Platform: Custom cDNA Array
Source paper: PMID 14767469, Table21

Genes (45):
AC093223.1, ARF6, BCAS2, BRME1, CCNG1, CTNNAL1, CTSO, CUL3, DLD, DYRK1A, EBAG9, EIF2S2, GOLGB1, H1-10, HAT1, HIF1A, HSPA4, KIF5B, KRT1, KTN1, LAMB1, MATR3, MSH6, NT5M, NUCB2,
PEG10, PHKB, PNN, POLR2E, PPP1R12A, PRG4, PSMC6, PUM2, RND3, ROCK1, RXRG, SLC4A1, SSB, TARS1, TOP2B, UGP2, USP9X, USP9Y, ZNF165, ZNF83

Signature: Kidney_Bourdeau04_83genes
Table 2. 113 genes were identified; 82 genes were overexpressed
